Organism: Caenorhabditis elegans
Source: WormBase phenotype annotations
Further genes annotated only to more specific terms: 2982

Genes whose perturbation gives this phenotype (26):
- asp-6 (Aspartic protease 6): (allele) WB:WBVar00251140
- cyp-35A2 (CYtochrome P450 family): (RNAi) WBPaper00039991
- dhgd-1 (D-2-hydroxyglutarate dehydrogenase, mitochondrial): (allele) WBPaper00062691
- glb-5 (Globin domain-containing protein): (allele) WB:WBVar00142787
- glr-1 (Glutamate receptor 1): (allele) WB:WBVar00090490
- hlh-4 (Helix-loop-helix protein 4): (allele) WBPaper00062422
- lbp-5 (Fatty acid-binding protein homolog 5): (allele) WB:WBVar00250597
- lec-9 (Galectin): (allele) WB:WBVar00250216
- lys-10 (LYSozyme): (allele) WB:WBVar00251427
- lys-2 (Lysozyme-like protein 2): (allele) WB:WBVar00251286
- lys-4 (LYSozyme): (allele) WB:WBVar00251744
- mec-3 (Mechanosensory protein 3): (allele) WBPaper00061677
- mir-35 (ncRNA): (allele) WBPaper00062691
- mir-36 (ncRNA): (allele) WBPaper00062691
- mir-37 (ncRNA): (allele) WBPaper00062691
- mir-38 (ncRNA): (allele) WBPaper00062691
- mir-39 (ncRNA): (allele) WBPaper00062691
- mir-40 (ncRNA): (allele) WBPaper00062691
- mir-41 (ncRNA): (allele) WBPaper00062691
- mtl-1 (Metallothionein-1): (allele) WB:WBVar00250735
- odr-1 (guanylate cyclase): (allele) WBPaper00062280
- T05G5.14 (ncRNA): (allele) WBPaper00062422
- Y62F5A.14 (ncRNA): (allele) WBPaper00062691
- Y62F5A.15 (ncRNA): (allele) WBPaper00062691
- Y62F5A.16 (ncRNA): (allele) WBPaper00062691
- Y62F5A.9 (uncharacterized protein): (allele) WBPaper00062691

Phenotype: organism environmental stimulus response variant
The response to a change in the environment is altered compared to control.
Identifier: WBPhenotype:0000738
Parent terms: is a organism homeostasis metabolism variant
Child terms with annotated genes: organism stress response variant (1720); pheromone sensation variant (5); mechanosensation variant (178); pesticide response variant (255); oxygen response variant (100); chemical response variant (1495); metal response variant (163); habituation variant (18); associative learning variant (32); response to multiple stressors variant (2); conflicting sensory integration variant (19); organism predator response variant (4); male attraction response variant (2); non-living barrier escape defective (2); response to bacteria variant (534); associative memory phenotype (49)
